Organism: Homo sapiens
Source: CellMarker 2.0
Tissue: Esophagus
Condition: Esophageal adenocarcinoma

Marker genes (1):
- CD3: experiment (PMID 33290281)

Cell type: T cell, Esophagus, Esophageal adenocarcinoma
Cell Ontology: CL:0000084
Papers: Immune determinants of Barrett's progression to esophageal adenocarcinoma. JCI insight 2020 (PMID 33290281)
